Organism: Homo sapiens
Source: Enrichr library HuBMAP ASCTplusB augmented 2022
Set type: marker genes of a cell type
Resource: https://hubmapconsortium.github.io/ccf-asct-reporter/

Genes (101):
SLC34A2, NAPSA, MS4A15, LMO3, PEBP4, WDFY4, NFAM1, SFTPA1, TPSB2, CPA3, RNASE6, ATP13A4, C1QC, SFTPA2, FCN3, SFTA3, DMBT1, HLA-DQB1, VSIG2, MPEG1, C16orf89, CTSE, C4BPA, PGC, HK3,
CYP2B7P, SLC15A2, SDR16C5, RNASE1, SIGLEC1, TMPRSS2, C2, CD300LF, IGLC3, IGKC, KLK11, IGHA2, SCNN1G, C1QA, LYZ, SPARCL1, CYP4X1, SFTPB, SFTA2, CIITA, IGHM, AQP4, CD163, SFTPC, GGTLC1,
FMO2, TMEM125, ALOX15B, SLC46A2, AGR3, HLA-DOA, STEAP4, CYP4B1, HLA-DRB1, SLC5A8, ADGRF5, IGHG1, CLDN18, SCGB3A1, CSF3R, AMY1C, LTF, SCGB1A1, SLC44A4, CFAP221, TPSAB1, IGHG2, C1QB, FAM20A, SLC6A14,
VSIG4, MS4A7, IGLC2, GGT6, HLA-DQB2, PIGR, FAM107A, JCHAIN, DUOXA1, HLA-DPA1, FOLR1, HP, CLIC5, DUOX1, CXCL17, CAPN13, IGHG3, FGD2, ECRG4, CIMIP1, HLA-DRA, SHE, IGHA1, SFTPD, SCTR,
SCNN1B

Gene set: Serous Cell Of Epithelium Of trachea - Respiratory System
